# FAM204A

Organism: Homo sapiens
Source: miEAA, miRTarBase mature

microRNAs (14):
- hsa-miR-1248
- hsa-miR-6828-3p
- hsa-miR-642a-5p
- hsa-miR-6756-3p
- hsa-miR-1470
- hsa-miR-3182
- hsa-miR-141-5p
- hsa-miR-6071
- hsa-miR-4667-3p
- hsa-miR-3127-3p
- hsa-miR-4778-3p
- hsa-miR-5088-3p
- hsa-miR-4659a-3p
- hsa-miR-4659b-3p
